Gene list: beta-heterochromatin
Species: Homo sapiens
Database: Harmonizome dataset COMPARTMENTS Text-mining Protein Localization Evidence Scores 2025
Description: A diffusely banded region of heterochromatin located between euchromatin and alpha-heterochromatin in the polytene chromosome chromocenter; normally replicated during polytenization. (Gene Ontology, GO_0005722)
Link: http://amigo.geneontology.org/amigo/term/GO:0005722
Set type: cellular component
Association: protein-cellular component associations from automated text-mining of biomedical literature
Measurement: association by text-mining

Genes (121):
- ZBED1 (zinc finger BED-type containing 1)
- CBX5 (chromobox 5)
- TDRD9 (tudor domain containing 9)
- MPG (N-methylpurine DNA glycosylase)
- H2AZ2 (H2A.Z variant histone 2)
- EIF3A (eukaryotic translation initiation factor 3 subunit A)
- RPL15 (ribosomal protein L15)
- ATRX (ATRX chromatin remodeler)
- PRR12 (proline rich 12)
- H3-5 (H3.5 histone)
- PIWIL4 (piwi like RNA-mediated gene silencing 4)
- SMARCA2 (SWI/SNF related BAF chromatin remodeling complex subunit ATPase 2)
- DAXX (death domain associated protein)
- ANKRD31 (ankyrin repeat domain 31)
- DNAJB9 (DnaJ heat shock protein family (Hsp40) member B9)
- PIWIL1 (piwi like RNA-mediated gene silencing 1)
- H3-7 (H3.7 histone (putative))
- H3C13 (H3 clustered histone 13)
- H3-4 (H3.4 histone, cluster member)
- TMEM97 (transmembrane protein 97)
- H3C7 (H3 clustered histone 7)
- DNMT3L (DNA methyltransferase 3 like)
- IHO1 (interactor of HORMAD1 1)
- PLD6 (phospholipase D family member 6)
- KAT14 (lysine acetyltransferase 14)
- CBX1 (chromobox 1)
- ZFHX2 (zinc finger homeobox 2)
- H2AC20 (H2A clustered histone 20)
- H2AC19 (H2A clustered histone 19)
- ZZZ3 (zinc finger ZZ-type containing 3)
- CNGA1 (cyclic nucleotide gated channel subunit alpha 1)
- SMARCA4 (SWI/SNF related BAF chromatin remodeling complex subunit ATPase 4)
- H2AZ1 (H2A.Z variant histone 1)
- SMU1 (SMU1 DNA replication regulator and spliceosomal factor)
- SPO11 (SPO11 initiator of meiotic double strand breaks)
- CDV3 (CDV3 homolog)
- TDRD6 (tudor domain containing 6)
- BPTF (bromodomain PHD finger transcription factor)
- CCNB1IP1 (cyclin B1 interacting protein 1)
- WDR11 (WD repeat domain 11)
- RBM27 (RNA binding motif protein 27)
- LMNB2 (lamin B2)
- HOXA9 (homeobox A9)
- REC114 (REC114 meiotic recombination protein)
- ZMYM2 (zinc finger MYM-type containing 2)
- LMNB1 (lamin B1)
- DNMT3B (DNA methyltransferase 3 beta)
- MAEL (maelstrom spermatogenic transposon silencer)
- ORC3 (origin recognition complex subunit 3)
- RNF212 (ring finger protein 212)
- NFX1 (nuclear transcription factor, X-box binding 1)
- TDRD1 (tudor domain containing 1)
- CTCF (CCCTC-binding factor)
- TEX11 (testis expressed 11)
- LGALS4 (galectin 4)
- RPL21 (ribosomal protein L21)
- RSF1 (remodeling and spacing factor 1)
- MSL3 (MSL complex subunit 3)
- HFM1 (helicase for meiosis 1)
- TAF9 (TATA-box binding protein associated factor 9)
- LBR (lamin B receptor)
- GTF3A (general transcription factor IIIA)
- BLM (BLM RecQ like helicase)
- ERI1 (exoribonuclease 1)
- SCARA3 (scavenger receptor class A member 3)
- ST3GAL4 (ST3 beta-galactoside alpha-2,3-sialyltransferase 4)
- H4C7 (H4 clustered histone 7)
- MYBL1 (MYB proto-oncogene like 1)
- VRK1 (VRK serine/threonine kinase 1)
- RPS3A (ribosomal protein S3A)
- BAZ2A (bromodomain adjacent to zinc finger domain 2A)
- H4C15 (H4 clustered histone 15)
- RASGRF1 (Ras protein specific guanine nucleotide releasing factor 1)
- BAZ1A (bromodomain adjacent to zinc finger domain 1A)
- MGST1 (microsomal glutathione S-transferase 1)
- MSH5 (mutS homolog 5)
- HSPA4 (heat shock protein family A (Hsp70) member 4)
- MLH3 (mutL homolog 3)
- H2BC21 (H2B clustered histone 21)
- TARBP2 (TARBP2 subunit of RISC loading complex)
- ADARB1 (adenosine deaminase RNA specific B1)
- DCP1A (decapping mRNA 1A)
- HORMAD1 (HORMA domain containing 1)
- PRDM9 (PR/SET domain 9)
- SND1 (staphylococcal nuclease and tudor domain containing 1)
- CDIPT (CDP-diacylglycerol--inositol 3-phosphatidyltransferase)
- PIWIL2 (piwi like RNA-mediated gene silencing 2)
- MSH4 (mutS homolog 4)
- CBX2 (chromobox 2)
- GBE1 (1,4-alpha-glucan branching enzyme 1)
- AGO3 (argonaute RISC catalytic component 3)
- IER3 (immediate early response 3)
- H3-3B (H3.3 histone B)
- DDX39B (DExD-box helicase 39B)
- KDM4B (lysine demethylase 4B)
- PIR (pirin)
- EME1 (essential meiotic structure-specific endonuclease 1)
- DNMT1 (DNA methyltransferase 1)
- TRDMT1 (tRNA aspartic acid methyltransferase 1)
- MATR3 (matrin 3)
- SLX4 (SLX4 structure-specific endonuclease subunit)
- PCYT1A (phosphate cytidylyltransferase 1A, choline)
- RNF4 (ring finger protein 4)
- DICER1 (dicer 1, ribonuclease III)
- CENPS-CORT (CENPS-CORT readthrough)
- SLC39A1 (solute carrier family 39 member 1)
- UNC93B1 (unc-93B1 regulator of TLR signaling)
- DR1 (down-regulator of transcription 1)
- PARG (poly(ADP-ribose) glycohydrolase)
- MECP2 (methyl-CpG binding protein 2)
- AGO4 (argonaute RISC component 4)
- PPM1D (protein phosphatase, Mg2+/Mn2+ dependent 1D)
- NDE1 (nudE neurodevelopment protein 1)
- SAMM50 (SAMM50 sorting and assembly machinery component)
- ADH1A (alcohol dehydrogenase 1A (class I), alpha polypeptide)
- CHD3 (chromodomain helicase DNA binding protein 3)
- HCFC1 (host cell factor C1)
- CDC7 (cell division cycle 7)
- ASZ1 (ankyrin repeat, SAM and basic leucine zipper domain containing 1)
- KDM4A (lysine demethylase 4A)
- CBX3 (chromobox 3)
